Organism: Sus scrofa
Source: Gene Ontology annotations
Aspect: molecular function
Evidence codes: IBA biological aspect of ancestor; IEA electronic annotation

Genes annotated directly (4):
- ZP2 (zona pellucida glycoprotein 2): enables, IBA; IEA
- ZP3 (zona pellucida glycoprotein 3): enables, IBA
- SERPINA5 (serpin family A member 5): enables, IEA
- ZP4 (zona pellucida glycoprotein 4): enables, IBA; IEA

GO term: acrosin binding
Binding to acrosin, a protein that is found in the acrosomes of sperm and possesses protease and carbohydrate binding activities.
Identifier: GO:0032190
Parent terms: is a enzyme binding
